Organism: Mus musculus
Source: Gene Ontology annotations
Aspect: biological process
Evidence codes: IMP mutant phenotype

Genes annotated directly (3):
- Nfib (nuclear factor I/B): acts upstream of or within, IMP (results in acquisition of features of salivary gland glandular cell) PMID:25403566
- Clcn2 (chloride channel, voltage-sensitive 2): acts upstream of or within, IMP (occurs in parotid duct; results in acquisition of features of acinar cell) PMID:11976342
- Muc19 (mucin 19): acts upstream of or within, IMP (occurs in sublingual duct; results in acquisition of features of mucus secreting cell) PMID:12847143; IMP PMID:23580649

Further genes annotated to more specific terms (2):
- Ctnnd1 (catenin delta 1)
- Xbp1 (X-box binding protein 1)

GO term: cell differentiation involved in salivary gland development
The process in which a relatively unspecialized cell acquires specialized structural and/or functional features that characterize the cells of the salivary gland.
Identifier: GO:0060689
Parent terms: is a cell differentiation; part of salivary gland development
Child terms with annotated genes: epithelial cell differentiation involved in salivary gland development (2)
